# sodium:potassium:chloride symporter activity

Organism: Homo sapiens
Source: Gene Ontology annotations
Aspect: molecular function
Evidence codes: IBA biological aspect of ancestor; IDA direct assay; IEA electronic annotation; ISS sequence or structural similarity; TAS traceable author statement

Enables the transfer of a solute or solutes from one side of a membrane to the other according to the reaction: Na+(out) + K+(out) + Cl-(out) = Na+(in) + K+(in) + Cl-(in).

Genes annotated directly (3):
- SLC12A1 (solute carrier family 12 member 1): enables, IDA PMID:21321328; TAS; ISS; IBA; 1 more
- SLC12A2 (solute carrier family 12 member 2): enables, IDA PMID:33597714; TAS PMID:7629105; TAS; IBA; 1 more
- SLC12A3 (solute carrier family 12 member 3): enables, IBA

Identifier: GO:0008511
Synonyms: sodium/potassium/chloride symporter activity
Parent terms: is a potassium:sodium symporter activity; is a sodium:chloride symporter activity; is a potassium:chloride symporter activity
